alpha-1,2-mannosyltransferase activity
Danio rerio, Gene Ontology annotations

Catalysis of the transfer of a mannose residue to an oligosaccharide, forming an alpha-(1->2) linkage.

Identifier: GO:0000026
Parent terms: is a mannosyltransferase activity
Child terms with annotated genes: GDP-Man:Man(3)GlcNAc(2)-PP-Dol alpha-1,2-mannosyltransferase activity (1)
Aspect: molecular function
Evidence codes: IBA biological aspect of ancestor

Genes annotated directly (2):
- pigb (phosphatidylinositol glycan anchor biosynthesis, class B): enables, IBA
- alg9 (ALG9 alpha-1,2-mannosyltransferase): enables, IBA

Further genes annotated to more specific terms (1):
- alg11 (ALG11 alpha-1,2-mannosyltransferase)
